Organism: Gallus gallus
Source: Gene Ontology annotations
Aspect: biological process
Evidence codes: IEA electronic annotation

Genes annotated directly: involved in, IEA (7):
ABI3, ARG2, B2M, CGAS, EEF1E1, PAWR, SIRT1

GO term: positive regulation of cellular senescence
Any process that activates or increases the frequency, rate or extent of cellular senescence.
Identifier: GO:2000774
Parent terms: is a positive regulation of cellular process; is a regulation of cellular senescence
Regulates: positively regulates cellular senescence
